# hsa05340 Primary immunodeficiency

Organism: Homo sapiens
Source: miEAA, miRWalk Pathways mature

microRNAs (28):
- hsa-miR-324-3p
- hsa-miR-24-3p
- hsa-miR-224-5p
- hsa-miR-196b-5p
- hsa-miR-125b-5p
- hsa-miR-129-2-3p
- hsa-miR-199a-5p
- hsa-miR-34c-5p
- hsa-miR-98-5p
- hsa-miR-26b-5p
- hsa-miR-34a-5p
- hsa-miR-34b-3p
- hsa-miR-15a-5p
- hsa-miR-486-5p
- hsa-miR-28-5p
- hsa-miR-192-5p
- hsa-miR-484
- hsa-miR-16-5p
- hsa-miR-146a-5p
- hsa-let-7d-5p
- hsa-miR-215-5p
- hsa-miR-346
- hsa-miR-196a-5p
- hsa-miR-101-3p
- hsa-miR-877-3p
- hsa-miR-335-5p
- hsa-miR-186-5p
- hsa-miR-103a-3p
